Organism: Homo sapiens
Source: DisGeNET, all sources
Class: Organism Attribute

Score 0.3 or more (15):
- BDNF (brain derived neurotrophic factor)
- FTO (FTO alpha-ketoglutarate dependent dioxygenase)
- SEC16B (SEC16 homolog B, endoplasmic reticulum export factor)
- KLF9 (KLF transcription factor 9)
- GIPR (gastric inhibitory polypeptide receptor)
- GP2 (glycoprotein 2)
- HRC (histidine rich calcium binding protein)
- MC4R (melanocortin 4 receptor)
- PCSK1 (proprotein convertase subtilisin/kexin type 1)
- POMC (proopiomelanocortin)
- MAP2K5 (mitogen-activated protein kinase kinase 5)
- TFAP2B (transcription factor AP-2 beta)
- CDKAL1 (CDKAL1 threonylcarbamoyladenosine tRNA methylthiotransferase)
- WRAP53 (WD repeat containing antisense to TP53)
- GNPDA2 (glucosamine-6-phosphate deaminase 2)

Score 0.1 to 0.3 (42):
- ADCY9 (adenylate cyclase 9)
- CALCR (calcitonin receptor)
- CDK6 (cyclin dependent kinase 6)
- COL4A1 (collagen type IV alpha 1 chain)
- DGKG (diacylglycerol kinase gamma)
- DLG2 (discs large MAGUK scaffold protein 2)
- FHIT (fragile histidine triad diadenosine triphosphatase)
- HIVEP2 (HIVEP zinc finger 2)
- HLA-B (major histocompatibility complex, class I, B)
- MSRA (methionine sulfoxide reductase A)
- PRKD1 (protein kinase D1)
- RFX3 (regulatory factor X3)
- PAX8 (paired box 8)
- GDF5 (growth differentiation factor 5)
- NRXN3 (neurexin 3)
- CDYL (chromodomain Y like)
- PATJ (PATJ crumbs cell polarity complex component)
- ATXN2L (ataxin 2 like)
- FAIM2 (Fas apoptotic inhibitory molecule 2)
- NIPBL (NIPBL cohesin loading factor)
- SH2B1 (SH2B adaptor protein 1)
- RMC1 (regulator of MON1-CCZ1)
- ANAPC4 (anaphase promoting complex subunit 4)
- PRMT7 (protein arginine methyltransferase 7)
- ARHGEF38 (Rho guanine nucleotide exchange factor 38)
- INTS12 (integrator complex subunit 12)
- SH3RF1 (SH3 domain containing ring finger 1)
- ILRUN (inflammation and lipid regulator with UBA-like and NBR1-like domains)
- ZNF341 (zinc finger protein 341)
- PXYLP1 (2-phosphoxylose phosphatase 1)
- PIGU (phosphatidylinositol glycan anchor biosynthesis class U)
- POC5 (POC5 centriolar protein)
- ZBTB38 (zinc finger and BTB domain containing 38)
- CADM2 (cell adhesion molecule 2)
- CCSER1 (coiled-coil serine rich protein 1)
- BDNF-AS (BDNF antisense RNA)
- LINC01822 (long independently transcribed non-coding RNA 1822)
- PAX8-AS1 (PAX8 antisense RNA 1)
- INS-IGF2 (INS-IGF2 readthrough)
- LINC02384 (long independently transcribed non-coding RNA 2384)
- MICA (MHC class I polypeptide-related sequence A)
- CRYZL2P-SEC16B (CRYZL2P-SEC16B readthrough)

Disease: Body Weight
UMLS: C0005910
